H2373
Homo sapiens, Harmonizome dataset COSMIC Cell Line Gene CNV Profiles

cell line derived from -666 (Catalogue of Somatic Mutations In Cancer)

Set type: cell line
Association: gene-cell line associations by copy number variation of gene across cell lines
Measurement: copy number variation by microarray

Low copy number (45):
ROCK2 SLC66A3 FLJ33534 CIMIP5 RUFY3 RHD UGT2B28 LATS2 RBFOX1 REXO6P MIR4473 LRRC19 PLAA TEK CAAP1 IFT74 MLLT3 MIR4474 MIR491 SNORA30 LOC100506422 TUSC1 FOCAD HACD4 IFNB1
IFNW1 IZUMO3 IFNA21 IFNA4 IFNA16 IFNA17 IFNA14 IFNA10 IFNA7 IFNA22P IFNA5 ELAVL2 KLHL9 IFNA6 IFNA13 IFNA2 IFNA8 IFNA1 BTNL3 IFNE
